Set: BL5445 (GTF2IRD1)
Species: Homo sapiens
Database: Harmonizome dataset NURSA Protein Complexes
Set type: protein complex
Association: protein-protein complex associations by identification of protein in complex recovered using IP-MS
Measurement: protein complex by immuno-precipitation followed by mass spectrometry

Genes (30):
- GTF2IRD1 (GTF2I repeat domain containing 1)
- MYL12A (myosin light chain 12A)
- GEMIN5 (gem nuclear organelle associated protein 5)
- TUBB6 (tubulin beta 6 class V)
- LMNA (lamin A/C)
- DCD (dermcidin)
- SEC16A (SEC16 homolog A, endoplasmic reticulum export factor)
- TUBB4B (tubulin beta 4B class IVb)
- FHL3 (four and a half LIM domains 3)
- HSPA5 (heat shock protein family A (Hsp70) member 5)
- FLNA (filamin A)
- TUBB2A (tubulin beta 2A class IIa)
- CLTC (clathrin heavy chain)
- MYH9 (myosin heavy chain 9)
- TUBA1C (tubulin alpha 1c)
- TUBB (tubulin beta class I)
- SMARCC2 (SWI/SNF related BAF chromatin remodeling complex subunit C2)
- RBBP7 (RB binding protein 7, chromatin remodeling factor)
- NUMA1 (nuclear mitotic apparatus protein 1)
- NIPBL (NIPBL cohesin loading factor)
- HSPA8 (heat shock protein family A (Hsp70) member 8)
- TUBA3E (tubulin alpha 3e)
- TPR (translocated promoter region, nuclear basket protein)
- RPL11 (ribosomal protein L11)
- TOP2A (DNA topoisomerase II alpha)
- RFC2 (replication factor C subunit 2)
- HSPA6 (heat shock protein family A (Hsp70) member 6)
- TOP2B (DNA topoisomerase II beta)
- RPLP2 (ribosomal protein lateral stalk subunit P2)
- HSPA1B (heat shock protein family A (Hsp70) member 1B)
